Phenotype: Vaginal fistula
Species: Homo sapiens
Database: Human Phenotype Ontology gene annotations
Description: The presence of a fistula of the vagina.
Identifier: HP:0004320
Parent terms: is a Abnormal vagina morphology; is a Urogenital fistula
Child terms with annotated genes: Rectovaginal fistula (24); Vesicovaginal fistula (3); Urethrovaginal fistula (6)

Genes with this phenotype in their diseases (1):
- CAPN15 (calpain 15): oculogastrointestinal-neurodevelopmental syndrome (OMIM:619318, 1/5)

Further genes annotated to more specific terms (31):
SPINT2, KIF7, DACT1, FREM1, IFT80, UBR1, WDR35, MKKS, DDB1, MED16, SLC35A2, TCOF1, DYNC2I1, AMOTL1, IL10RB, POR, DYNC2I2, JAK3, MNX1, SALL4, SALL1, DYNC2H1, PI4KA, TCTN3, RECQL4,
POLR1B, POLR1C, POLR1D, LONP1, RNU12, CCNQ
